Organism: Homo sapiens
Source: miEAA, NPInter mature

microRNAs (1):
hsa-miR-498-5p

microRNA set: circFADS2
